microRNA set: Paxip1
Species: Mus musculus
Database: miEAA, TransmiR Transcription factors precursor

microRNAs (25):
mmu-mir-12185 mmu-mir-12191 mmu-mir-1291 mmu-mir-142a mmu-mir-148b mmu-mir-151 mmu-mir-26b mmu-mir-301a mmu-mir-3069 mmu-mir-3101 mmu-mir-339 mmu-mir-3473d mmu-mir-3572 mmu-mir-5113 mmu-mir-5135 mmu-mir-5621 mmu-mir-6236 mmu-mir-677 mmu-mir-6928 mmu-mir-6959 mmu-mir-7020 mmu-mir-7038 mmu-mir-709 mmu-mir-7227 mmu-mir-762
